PMC7386311-mmc2.xlsx-Down gene-Symbol
Homo sapiens, Enrichr library Rummagene signatures

Study: PMC7386311
Set type: gene sets mined from supplementary tables of open-access papers
Resource: https://rummagene.com/

Labelled down (27):
PAK5, TAF9, STON1, HAP1, DNAH7, MYL9, CSF1, LGI3, THSD7A, PSMC3IP, MYL7, MAOB, IFITM10, VASH1, CSF1R, FAM181B, MYLK, LIMK1, KCNE3, NDP, NID1, ANKAR, PDK4, DCTN1, STON1-GTF2A1L,
RCSD1, TBPL1
